Organism: Gallus gallus
Source: Gene Ontology annotations
Aspect: molecular function
Evidence codes: IBA biological aspect of ancestor; IEA electronic annotation; ISS sequence or structural similarity

Genes annotated directly (4):
- SLC16A3 (solute carrier family 16 member 3): enables, ISS; IEA
- MPC1L (mitochondrial pyruvate carrier 1-like): enables, IBA
- MPC2 (mitochondrial pyruvate carrier 2): enables, IBA; IEA
- SLC16A7 (solute carrier family 16 member 7): enables, IEA

GO term: pyruvate transmembrane transporter activity
Enables the transfer of pyruvate, 2-oxopropanoate, from one side of a membrane to the other.
Identifier: GO:0050833
Parent terms: is a monocarboxylic acid transmembrane transporter activity
